Organism: Homo sapiens
Source: HumanCyc, ConsensusPathDB

Genes (1):
MTAP

Pathway: S-methyl-5,-thioadenosine degradation
